AWPPH
Homo sapiens, LncTarD

Positively regulated targets (5):
- CTNNB1 (catenin beta 1): Ovarian cancer, WNT/beta-catenin signaling pathway(+);cell proliferation(+);cell migration(+);cell invasion(+); PMID 30896797
- DKK2 (dickkopf Wnt signaling pathway inhibitor 2): Gastric cancer, ceRNA(miR-203a), cell proliferation(-);cell invasion(-); PMID 31489578
- FZD7 (frizzled class receptor 7): Osteosarcoma, ceRNA(miR-93-3p), WNT/beta-catenin signaling pathway(+);cell proliferation(+);cell migration(+);epithelial to mesenchymal transition(+);cell invasion(+); PMID 31092328
- RUNX2 (RUNX family transcription factor 2): Osteonecrosis, transcriptional regulation, cell differentiation(+); PMID 31853285
- TGFB1 (transforming growth factor beta 1): Non-small cell lung cancer, cell metastasis(+);cell invasion(+);cell migration(+); Malignant glioma, cell migration(+);cell invasion(+); PMID 31516619, 31788066

Negatively regulated targets (1):
- SMAD4 (SMAD family member 4): Urinary bladder cancer, epigenetic regulation, cancer progression(+);cell proliferation(+);cell autophagy(+);cell migration(+);apoptosis process(-); PMID 29231261

Targets, other relation (1):
- EZH2 (enhancer of zeste 2 polycomb repressive complex 2 subunit): Urinary bladder cancer, interact with protein, cancer progression(+);cell proliferation(+);cell autophagy(+);cell migration(+);apoptosis process(-); PMID 29231261
